# membrane repolarization

Organism: Danio rerio
Source: Gene Ontology annotations
Aspect: biological process
Evidence codes: IMP mutant phenotype

The process in which ions are transported across a membrane such that the membrane potential changes in the repolarizing direction, toward the steady state potential. For example, the repolarization during an action potential is from a positive membrane potential towards a negative resting potential.

Genes annotated directly (1):
- chrna1 (cholinergic receptor nicotinic alpha 1 subunit): acts upstream of or within, IMP PMID:23045675

Further genes annotated to more specific terms (1):
kcne4

Identifier: GO:0086009
Parent terms: is a regulation of membrane potential
Child terms with annotated genes: membrane repolarization during action potential (1); cardiac muscle cell membrane repolarization (1)
